# ZNF664 (zinc finger protein 664)

Organism: Homo sapiens
Source: ChEA3 tissue library, brain
Content: genes co-expressed with the factor in samples of this tissue

Co-expressed genes (300):
PRRC2A LLGL1 HNRNPL TRIM28 FADS2 EEF2 DDX17 GANAB BAG6 MAZ PRKCSH TSSK5P UBA1 TTYH3 MCL1 PTPRS HNRNPK U2AF2 AGRN FSCN1 GNB1 POLR2A SEPTIN9 PLCG1 CCAR2
PLXNB2 RAI1 CNOT12 AP2B1 SREBF2 AKT1 TMEM132A GTF2I PLXNA1 FASN DBN1 EIF4G2 NEO1 NUMA1 STRN4 PLXNB1 SRRM2 DCHS1 SELENON CACNG4 SEC61A1 DDR1 ISY1-RAB43 BLTP2 CELSR3
PRRC2B KDM5C CADM4 NFE2L1 CELSR2 SF3A2 NDST1 GTF2IP4 RAVER1 PBX2 CALR LDB1 CACNA1H CANX EXOC7 CNTFR EFNA2 ATXN2L SF1 PSAP ZC3H7B WDR6 CLIC4 INTS1 NES
CTNNB1 APLP2 EIF4G1 GPR107 CDH24 LRP1 YWHAQ NLGN2 WASH5P USP5 SRCAP INPPL1 CDC42BPB RUSF1 LENG8 CSDE1 ATN1 CIC B4GALNT4 FLNA SLC34A3 MTCL2 GNAS SBF1 SNRNP70
WDR82 DAG1 UBQLN1 MEGF8 FAM168B SENP3 APC2 PRR12 ANAPC2 NOP9 SEC16A RAPGEF1 SCARB2 ARHGEF2 SCAF1 OBSL1 SCRIB VANGL2 TNRC18 AFF4 CARM1 DPYSL3 TAOK2 H1-0 GPSM1
TMEM259 TIMP2 HDGF MTA2 IGLON5 SMG5 PKN1 IPO7 G3BP2 NOTCH1 SLC9A3 ARFGAP1 PDIA3 RAB5C GOLGA2P7 PCBP4 CDC50A DMPK ADD1 ABL1 HDLBP NEURL4 ATP2A2 LAMA5 SDC3
SEMA6C CELF3 HNRNPUL1 SGSM2 FBXL19 USP19 CLIP2 FAT1 NDOR1 ZMIZ1 KMT2D DDX39B ARHGAP33 CPSF1 SLC44A2 TBC1D16 NACC1 GBF1 UBE2E1 SLC39A7 ZSWIM8 HNRNPUL2-BSCL2 C15orf62 P4HB LASP1
ITGAV TMTC2 IGSF3 GALNT2 ACADVL MAP4K4 MAP4 ANKRD52 MTPN PANK3 LMNB2 ARHGAP35 CTNND1 ZNF512B MTSS2 SLC12A4 DYNC1LI2 GDI1 SULF2 TRIO DOT1L ARHGDIA TMEM94 ZBTB12 KIRREL1
FBRS GMIP AFAP1 MYO9B DCAF15 HYOU1 BSG MED12 RGL2 PTPRF MMP15 ERF SYNGAP1 KHSRP EIF4H PLEC PHF2 PPAN-P2RY11 FAM168A CAPN1 KDM6B CHD4 SLC4A2 SCRN1 AFDN
TNPO2 SRSF1 IGFBP2 PCNX3 PTK7 MPRIP CRB2 MRC2 TUBB3 MAT2A PITPNM1 PLPPR3 CIRBP UPF1 ACTN4 TM9SF3 NOMO1 RALGDS RAD23B YAP1 HNRNPUL2 PICALM CHD3 RERE CAPRIN1
LAMB2 CACNG7 SCD BCR MFN2 CCDC78 AKAP8L SYMPK PLD3 PIP4K2B NCOR2 ADAMTS10 TEKTIP1 MGRN1 SCARF2 SLC35E2B PREX1 CDKN1B WNK1 PKD1P1 ZMIZ2 ZNF865 SH3BP5L OBSCN APP
LRP5 TRRAP MAPKAPK2 UBR4 ACAP3 MSN SKI GPC1 DYNC1H1 IFT140 PEA15 SLC7A5 GIGYF1 ITGA7 MICAL1 DAB2IP ATXN7L3 DPYSL5 TENM3 PPP6R1 RNF40 CREBZF GSK3B PBXIP1 DLST
